columnar/cuboidal epithelial cell development
Gallus gallus, Gene Ontology annotations

The process whose specific outcome is the progression of a columnar/cuboidal epithelial cell over time, from its formation to the mature structure. A columnar/cuboidal epithelial cell is a cell usually found in a two dimensional sheet with a free surface. Columnar/cuboidal epithelial cells take on the shape of a column or cube.

Identifier: GO:0002066
Parent terms: is a epithelial cell development; part of columnar/cuboidal epithelial cell differentiation
Child terms with annotated genes: intestinal epithelial cell development (3)
Aspect: biological process
Evidence codes: IEA electronic annotation; ISS sequence or structural similarity

Genes annotated directly (1):
- ROS1 (ROS proto-oncogene 1, receptor tyrosine kinase): involved in, IEA; ISS

Further genes annotated to more specific terms (3):
- IL6ST (interleukin 6 signal transducer)
- YAP1 (Yes associated protein 1)
- SRC (SRC proto-oncogene, non-receptor tyrosine kinase)
